# monocarboxylic acid transmembrane transporter activity (GO:0008028)

Organism: Caenorhabditis elegans
Source: WormEnrichr library Coexpression Predicted GO Molecular Function 2018
Set type: genes predicted for the term from their co-expression with genes already linked to it

Genes (179):
aat-6, sulp-7, C26B9.5, pept-1, ugt-58, best-14, C04E12.4, fard-1, mbl-1, kin-16, mrp-1, gcst-1, glt-1, gly-5, zmp-3, alh-11, kat-1, AC3.5, cpr-4, apy-1, pmt-2, nhx-8, kcc-2, F22E12.1, cah-4,
exc-15, vha-11, alh-6, vha-12, coq-8, acl-7, vha-4, glna-1, Y32F6A.4, ech-5, itr-1, wars-1, amt-4, tnt-2, sdha-1, cpna-1, oct-1, mppa-1, anmt-2, spl-1, ctsa-1.1, haao-1, mxl-3, spg-7, dhs-3,
elo-3, rack-1, K02F3.2, mct-3, lev-11, elo-1, kcc-1, fce-1, Y16B4A.2, ugt-16, aqp-8, fut-8, vha-5, haf-4, ugt-48, C31H5.6, pmt-1, F35C8.5, ctsa-2, abt-4, vha-6, famk-1, nduf-9, csq-1, hpd-1,
acox-1.4, hmit-1.3, abce-1, ges-1, gst-36, rhr-1, nkb-3, gta-1, ntfc-1, aldo-1, elo-2, alh-9, asp-1, C14H10.3, him-4, nuo-5, tba-4, cyp-33C9, eelo-2, ivd-1, haf-9, cpr-5, C45E5.1, dhcr-24, ugt-21,
eif-3.H, mop-25.1, nep-2, inx-16, elo-6, asg-2, vha-16, slc-36.2, C18B2.5, smd-1, W03D8.8, asb-2, aqp-7, ctsa-1.2, R07E3.1, tpi-1, cpz-2, Y47G6A.19, F56F10.1, pcp-1, pgp-3, hyl-2, ZC434.9, asp-3, asp-2,
ipgm-1, cept-1, zipt-2.1, zyx-1, mrp-3, ugt-12, adk-1, F09E5.3, mct-4, dnpp-1, pgp-12, ltah-1.2, oatr-1, tufm-1, fshr-1, eppl-1, pph-5, kdin-1, ads-1, trak-1, pcp-3, aat-4, zip-3, atad-3, Y7A5A.1,
B0303.11, gcp-2.1, elo-5, ctsa-3.1, F32H5.1, pcp-4, ugt-30, ctsa-4.1, T16G12.1, K12H4.7, gldc-1, aco-2, bcat-1, pcp-2, tdo-2, abhd-3.2, zipt-13, got-1.2, eat-6, asp-5, dpyd-1, nhx-2, men-1, gly-4, ugt-17,
bar-1, alh-3, prdh-1, gba-1
